dATP metabolic process (GO:0046060)
Mus musculus, miEAA, GO Annotations indirect mature

microRNAs (12):
mmu-miR-190a-5p, mmu-miR-223-3p, mmu-miR-30a-5p, mmu-miR-30b-5p, mmu-miR-30c-5p, mmu-miR-30d-5p, mmu-miR-30e-5p, mmu-miR-344d-3p, mmu-miR-344e-3p, mmu-miR-384-5p, mmu-miR-410-3p, mmu-miR-9-5p
